NONHSAG028729
Homo sapiens, miEAA, NPInter mature

microRNAs (22):
hsa-miR-33b-3p hsa-miR-489-3p hsa-miR-500b-5p hsa-miR-186-3p hsa-miR-486-3p hsa-miR-362-5p hsa-miR-4500 hsa-miR-4676-3p hsa-miR-375-3p hsa-miR-142-3p hsa-miR-5590-3p hsa-miR-4644 hsa-miR-4458 hsa-miR-296-3p hsa-miR-33a-3p hsa-miR-425-5p hsa-miR-214-5p hsa-miR-520f-3p hsa-miR-452-3p hsa-miR-892c-3p hsa-miR-154-3p hsa-miR-93-3p
